Organism: Saccharomyces cerevisiae S288C
Source: Alliance of Genome Resources disease annotations
Evidence codes: IEA electronic annotation

Associated genes (1):
- POL3 (DNA-directed DNA polymerase delta POL3): implicated via orthology, IEA based on POLD1 (Hsa)

Disease: immunodeficiency 120
A combined T cell and B cell immunodeficiency that is characterized by the onset of recurrent upper and lower respiratory tract infections in early childhood and that has material basis in homozygous or compound heterozygous mutation in the POLD1 gene on chromosome 19q13.
Identifier: DOID:0061086
Parent terms: is a autosomal recessive disease; is a combined T cell and B cell immunodeficiency
